# nuclear type mitochondrial complex I deficiency 14

Organism: Rattus norvegicus
Source: Alliance of Genome Resources disease annotations
Evidence codes: IEA electronic annotation

A nuclear type mitochondrial complex I deficiency that has material basis in homozygous or compound heterozygous mutation in the NDUFA11 gene on chromosome 19p13.3.

Associated genes (1):
- Ndufa11 (NADH:ubiquinone oxidoreductase subunit A11): implicated via orthology, IEA based on NDUFA11 (Hsa)

Identifier: DOID:0112094
Synonyms: MC1DN14; NDUFA11-RELATED CONDITION
Parent terms: is a autosomal recessive disease; is a nuclear type mitochondrial complex I deficiency
